Organism: Rattus norvegicus (genes given as human orthologs)
Source: Harmonizome dataset MoTrPAC Rat Endurance Exercise Training
Set type: tissue sample
Association: gene-tissue sample association by differential expression of gene across tissue samples
Measurement: gene expression by RNA-seq

High expression (228):
GCH1, ILF3, CRB1, C3, MARVELD2, ADRB1, DDC, TRHR, PLEKHH2, TRPM1, GNB3, MRTFA, CHRNB4, OPALIN, SLC24A4, ROBO3, RPL21, TPH1, LIMD2, RELN, NPY, CAMKK1, ARHGAP24, STAT5B, CRYM,
CHRNA3, AANAT, DGAT2, EPHA8, SLC39A4, COL24A1, ATP7B, ALOX15, ASMT, KLHL14, TMEM259, SLC25A16, NEUROD4, MEDAG, DAGLA, MGAM, CPLX4, KRT19, MYO16, PLXND1, LDLR, ARHGAP36, MEGF10, CNTN6, SLC5A8,
DCAKD, FBN1, C1QA, S100B, BTBD16, NDRG2, XKR8, SLC24A1, BEST1, PITPNM2, CASZ1, TMEM229A, HR, TPM3, CCDC60, GNGT2, PODXL2, BAIAP2, SIK1, ADPGK, LHX4, PLVAP, DNER, SLC8A2, GAS7,
CFAP263, GEMIN2, GPR37L1, FOXM1, MYOM3, SYT7, STX6, RELT, GRIN2D, NIPAL3, BRINP2, NCDN, HSD17B12, IMPG2, TMTC1, PNISR, RET, TAF15, SLC17A6, MYB, FRMD5, TNFRSF25, VWA3A, RAP2A, SLC16A14,
GEM, NKX2-1, SRF, NAPA, SLIT1, CREM, FAM131C, CALB1, RAB40B, LCP1, HHATL, SCN5A, PADI2, SLC30A3, EXPH5, MOSPD1, AK7, ERBB3, FYB1, KCNK12, IL6R, OLFM1, SOWAHA, FXYD7, MAT2A,
MAST3, PEA15, KLHL26, ADAM15, HCN4, HIF3A, INPP5J, CXXC4, GNAT2, EPHA7, ZBTB18, ACOT11, BACE2, NTRK2, GRK1, PDZD2, PPP1R17, PLD5, TSLIG3C, PRSS12, ENC1, CNGB1, ATP2B2, TIMP2, SCD5,
IRF7, STRN4, BAZ1B, ATP8B5P, SMIM17, USF3, ISLR2, RPL13A, FABP7, SLC20A1, TRIM46, TIGAR, LZTS3, NCOR2, HPRT1, MAOB, QDPR, PLK5, RYR1, MAPK6, CALCR, ACAP3, MID1IP1, MED15, MAPKBP1,
RHOV, PPP1R1A, TLK1, GRHL1, EMX1, PGBD5, WNT10A, CACNA2D2, HAPLN4, PDE1A, RPS3A, CFAP65, PRSS56, ANXA11, DNM3, KMT5B, CSDC2, HCRT, JPH1, NMB, FAM107A, GPR153, KCTD4, NADK2, WDR6,
SMAD3, RNF111, BSX, CYB561, MVB12B, MAPK15, TSPAN9, TBL1X, KCNH6, SORBS2, NKX6-2, MAS1, BCAS1, GAA, RIMBP2, CHERP, MPPED2, NTF3, FOXK2, LOXL1, PPL, ARMH4, CIART, MYL1, MPND,
HIP1R, KCNIP1, LONRF3

Set: t52-hippocampus_consensus
